# mating behavior

Organism: Bos taurus
Source: Gene Ontology annotations
Aspect: biological process
Evidence codes: IBA biological aspect of ancestor; IEA electronic annotation

The behavioral interactions between organisms for the purpose of mating, or sexual reproduction resulting in the formation of zygotes.

Genes annotated directly (2):
- TH (tyrosine hydroxylase): involved in, IBA
- MAPK8IP2 (mitogen-activated protein kinase 8 interacting protein 2): involved in, IEA

Further genes annotated to more specific terms (2):
OXTR PI3

Identifier: GO:0007617
Synonyms: mating behaviour
Parent terms: is a reproductive behavior
Child terms with annotated genes: copulation (1); female mating behavior (1)
